Organism: Drosophila melanogaster
Source: Alliance of Genome Resources curated wild-type expression

Genes expressed here (3):
- pdm3 (pou domain motif 3): (third instar larval stage, in situ reporter) PMID:29367405; (third instar larval stage, immunohistochemistry) PMID:29367405
- Ir76b (Ionotropic receptor 76b): (third instar larval stage, in situ reporter) PMID:29367405
- Ir56a (Ionotropic receptor 56a): (third instar larval stage, in situ reporter) PMID:29367405

Structure: abdominal 5 ventral multidendritic neuron v'td1
Any larval abdominal ventral multidendritic neuron v'td1 (FBbt:00002573) that has its soma located in some larval abdominal segment 5 (FBbt:00001752).
Identifier: FBbt:00002578
Parent terms: is a larval abdominal 5 neuron; is a larval abdominal ventral multidendritic neuron v'td1
